microRNA set: response to UV-B (GO:0010224)
Species: Homo sapiens
Database: miEAA, GO Annotations indirect mature

microRNAs (58):
hsa-miR-1-3p hsa-miR-101-3p hsa-miR-103b hsa-miR-10a-5p hsa-miR-1236-3p hsa-miR-124-3p hsa-miR-1261 hsa-miR-1303 hsa-miR-155-5p hsa-miR-15a-5p hsa-miR-16-5p hsa-miR-183-5p hsa-miR-186-5p hsa-miR-21-5p hsa-miR-26b-5p hsa-miR-30e-5p hsa-miR-3125 hsa-miR-3134 hsa-miR-3154 hsa-miR-3160-3p hsa-miR-3161 hsa-miR-3162-3p hsa-miR-3163 hsa-miR-320a-3p hsa-miR-324-5p
hsa-miR-335-5p hsa-miR-3614-3p hsa-miR-373-3p hsa-miR-3916 hsa-miR-3919 hsa-miR-4284 hsa-miR-4300 hsa-miR-4436a hsa-miR-4534 hsa-miR-4705 hsa-miR-4797-5p hsa-miR-5000-3p hsa-miR-5591-5p hsa-miR-591 hsa-miR-599 hsa-miR-6077 hsa-miR-642b-5p hsa-miR-6511a-3p hsa-miR-6511b-3p hsa-miR-6512-3p hsa-miR-6720-5p hsa-miR-6726-5p hsa-miR-6770-5p hsa-miR-6849-3p hsa-miR-6859-5p
hsa-miR-6866-5p hsa-miR-6883-3p hsa-miR-7-5p hsa-miR-7515 hsa-miR-8082 hsa-miR-877-5p hsa-miR-920 hsa-miR-96-5p
